MP_ELONGATED_MANCHETTE
Mus musculus, MSigDB 2026.2.Mm, Mammalian Phenotype Ontology

increased distance between the perinuclear ring of the manchette and the posterior portion of the spermatid nucleus

Exact source: MP:0031386

Members (19):
- Agfg1 (ArfGAP with FG repeats 1)
- Ccdc146 (coiled-coil domain containing 146)
- Ccdc178 (coiled coil domain containing 178)
- Ccdc181 (coiled-coil domain containing 181)
- Ccdc38 (coiled-coil domain containing 38)
- Cep78 (centrosomal protein 78)
- Cfap119 (cilia and flagella associated protein 119)
- Cfap53 (cilia and flagella associated protein 53)
- Cfap65 (cilia and flagella associated protein 65)
- Dcaf17 (DDB1 and CUL4 associated factor 17)
- Dpy19l2 (dpy-19 like 2)
- Iqcn (IQ motif containing N)
- Katnal2 (katanin p60 subunit A-like 2)
- Katnb1 (katanin p80 (WD40-containing) subunit B 1)
- Lrrc46 (leucine rich repeat containing 46)
- Mycbpap (MYCBP associated protein)
- Spag17 (sperm associated antigen 17)
- Spast (spastin)
- Styxl1 (serine/threonine/tyrosine interacting-like 1)
